determination of left/right symmetry
Caenorhabditis elegans, Gene Ontology annotations

The establishment of an organism's body plan or part of an organism with respect to the left and right halves. The pattern can either be symmetric, such that the halves are mirror images, or asymmetric where the pattern deviates from this symmetry.

Identifier: GO:0007368
Synonyms: determination of left/right asymmetry
Parent terms: is a determination of bilateral symmetry; part of left/right pattern formation
Child terms with annotated genes: determination of left/right asymmetry in nervous system (10)
Aspect: biological process
Evidence codes: IEA electronic annotation; IMP mutant phenotype

Genes annotated directly (2):
- cog-1 (Homeobox domain-containing protein): involved in, IMP PMID:17717195
- hum-5 (Unconventional myosin-Id): involved in, IEA

Further genes annotated to more specific terms (10):
calf-1, egl-19, inx-19, mig-21, nsy-1, nsy-4, nsy-7, rig-6, sek-1, unc-40
